Organism: Danio rerio
Source: Gene Ontology annotations
Aspect: biological process
Evidence codes: IGI genetic interaction; IMP mutant phenotype

Genes annotated directly (9):
- sema3d (sema domain, immunoglobulin domain (Ig), short basic domain, secreted, (semaphorin) 3D): acts upstream of or within, IMP PMID:16860789
- hoxb5b (homeobox B5b): acts upstream of or within, IMP PMID:19081079
- hand2 (heart and neural crest derivatives expressed 2): acts upstream of or within, IMP PMID:17681136
- shha (sonic hedgehog signaling molecule a): acts upstream of or within, IMP PMID:18842815
- smo (smoothened, frizzled class receptor): acts upstream of or within, IMP PMID:18842815
- fgf8a (fibroblast growth factor 8a): acts upstream of or within, IMP PMID:10603341
- ptch2 (patched 2): acts upstream of or within, IGI with ZFIN:ZDB-GENO-080728-6 PMID:18842815
- ptch1 (patched 1): acts upstream of or within, IGI with ZFIN:ZDB-GENO-080728-6 PMID:18842815
- cdh2 (cadherin 2, type 1, N-cadherin (neuronal)): acts upstream of or within, IMP PMID:16719917

Further genes annotated to more specific terms (1):
- srfa (serum response factor a)

GO term: cardioblast differentiation
The process in which a relatively unspecialized mesodermal cell acquires the specialized structural and/or functional features of a cardioblast. A cardioblast is a cardiac precursor cell. It is a cell that has been committed to a cardiac fate, but will undergo more cell division rather than terminally differentiating.
Identifier: GO:0010002
Synonyms: cardiac precursor cell differentiation; cardioblast cell differentiation
Parent terms: is a cardiocyte differentiation; is a stem cell differentiation
Child terms with annotated genes: cardiac muscle cell myoblast differentiation (1)
